microRNA set: positive regulation of platelet formation (GO:1905221)
Species: Homo sapiens
Database: miEAA, GO Annotations indirect mature

microRNAs (2):
hsa-miR-101-5p, hsa-miR-218-5p
